Organism: Drosophila melanogaster
Source: FlyEnrichr library GO Molecular Function 2018
Set type: genes annotated to a Gene Ontology molecular function

Genes (112):
- 14-3-3epsilon (14-3-3epsilon)
- 14-3-3zeta (14-3-3zeta)
- ac (achaete)
- amos (absent MD neurons and olfactory sensilla)
- APP-BP1 (beta-Amyloid precursor protein binding protein 1)
- ase (asense)
- ato (atonal)
- Bgb (Big brother)
- Bro (Brother)
- Buffy (buffy)
- Burs (Bursicon)
- Chrac-14 (Chromatin accessibility complex 14kD protein)
- Chrac-16 (Chromatin accessibility complex 16kD protein)
- Clk (Clock)
- cnc (cap-n-collar)
- cpa (capping protein alpha)
- cpb (capping protein beta)
- cyc (cycle)
- da (daughterless)
- Debcl (Death executioner Bcl-2)
- dnt (doughnut on 2)
- dome (domeless)
- dpp (decapentaplegic)
- drl (derailed)
- Drl-2 (Derailed 2)
- dysf (dysfusion)
- E(spl)m5-HLH (Enhancer of split m5, helix-loop-helix)
- E(spl)m8-HLH (Enhancer of split m8, helix-loop-helix)
- E2f2 (E2F transcription factor 2)
- EcR (Ecdysone receptor)
- emc (extra macrochaetae)
- Ercc1 (Ercc1)
- et (eye transformer)
- exd (extradenticle)
- ftz-f1 (ftz transcription factor 1)
- GABA-B-R1 (metabotropic GABA-B receptor subtype 1)
- GABA-B-R2 (metabotropic GABA-B receptor subtype 2)
- Gbeta76C (G protein beta subunit 76C)
- gce (germ cell-expressed bHLH-PAS)
- Ggamma30A (G protein gamma subunit 30A)
- glu (gluon)
- Gpa2 (Glycoprotein hormone alpha 2)
- Gpb5 (Glycoprotein hormone beta 5)
- Gsc (Goosecoid)
- Gyc88E (Guanylyl cyclase at 88E)
- Gyc89Da (Guanylyl cyclase at 89Da)
- Gyc89Db (Guanylyl cyclase at 89Db)
- HLH54F (HLH54F)
- Ibf1 (Insulator binding factor 1)
- Ibf2 (Insulator binding factor 2)
- if (inflated)
- Irbp (Inverted repeat-binding protein)
- ItgaPS4 (Integrin alphaPS4 subunit)
- ItgaPS5 (Integrin alphaPS5 subunit)
- Itgbn (Integrin betanu subunit)
- Jra (Jun-related antigen)
- kay (kayak)
- l(1)sc (lethal of scute)
- lab (labial)
- maf-S (maf-S)
- Max (Max)
- mei-9 (meiotic 9)
- Met (Methoprene-tolerant)
- mew (multiple edematous wings)
- Mnt (Mnt)
- Mondo (mondo)
- mys (myospheroid)
- nht (no hitter)
- oc (ocelliless)
- otk (off-track)
- otk2 (off-track2)
- Pburs (Partner of Bursicon)
- per (period)
- pnr (pannier)
- PolA1 (DNA polymerase alpha subunit 1)
- PolA2 (DNA polymerase alpha subunit 2)
- Rab3-GAP (Rab3 GTPase activating protein)
- RagA-B (Ras-related GTP binding A/B)
- RagC-D (Ras-related GTP binding C/D)
- REPTOR (Repressed by TOR)
- REPTOR-BP (REPTOR-binding partner)
- Saf6 (SAGA factor-like TAF6)
- sc (scute)
- scb (scab)
- scw (screw)
- sim (single-minded)
- Sin3A (Sin3A)
- SMC1 (Structural maintenance of chromosomes 1)
- SMC2 (Structural maintenance of chromosomes 2)
- SMC3 (Structural maintenance of chromosomes 3)
- spt4 (spt4)
- Spt5 (Spt5)
- ss (spineless)
- svp (seven up)
- Taf12L (TBP-associated factor 30kD subunit alpha-2)
- Taf9 (TBP-associated factor 9)
- Task6 (TWIK-related acid-sensitive K[+] channel 6)
- Task7 (TWIK-related acid-sensitive K[+] channel 7)
- Ten-a (Tenascin accessory)
- Ten-m (Tenascin major)
- tgo (tango)
- tHMG1 (testis-enriched HMG-box-containing protein 1)
- tHMG2 (testis-enriched HMG-box-containing protein 2)
- tim (timeless)
- trbl (tribbles)
- trh (trachealess)
- Trl (Trithorax-like)
- trp (transient receptor potential)
- trpl (transient receptor potential-like)
- twi (twist)
- tx (taxi)
- usp (ultraspiracle)

Gene list: protein heterodimerization activity (GO:0046982)
